# NME2 (NME/NM23 nucleoside diphosphate kinase 2)

Organism: Homo sapiens
Source: ChEA3 tissue library, adipose
Content: genes co-expressed with the factor in samples of this tissue

Co-expressed genes (300):
DGUOK, RPS10, EIF6, CCNQ, NUTF2, LSM1, MYG1, MTX1, RPS21, DEXI, PSMB3, EMC9, MED27, CHMP6, MYL6B, MRPL36, METTL1, ARL6IP4, TMA7, EEF1D, NUDT22, SNRPC, TTLL1, ATG101, ZNF593,
RPL37A, POLR1H, ZFAND2A, CBR1, PSMG3, EOLA2, SWI5, PYM1, TMEM256, PRPF31, POLD4, ZCCHC17, KTI12, SEC61B, TMEM256-PLSCR3, IMP3, ZDHHC4, MTLN, TMEM141, STUB1, RPL18, NHP2, NTAQ1, SLIRP, ADSL,
MRPS2, OGFOD2, AHCY, TEN1, COPS9, AC012314.1, AC012314.2, AC012314.3, AC012314.4, AC012314.5, AC012314.6, TXNDC17, MAZ, MRGBP, ATP6V1F, MDP1, NUP37, SLC25A1P5, SSR4, LRRC75A, AK1, BCL7C, ZNF32, OVCA2, SRA1,
MBLAC1, CHCHD5, NBDY, RPL13AP25, OR7E38P, NOB1, ELOB, LARP6, PTRH1, COX7A2L, PUDP, FADD, C19orf53, RPL38, RPL13AP7, CIAO2B, FTH1P8, CDK2AP1, GRHPR, WHR1, RPL36, MRPL11, RPS6KB2, AIP, PRDX1,
U47924.6, CDC123, ZBTB45, CBR3, FUCA2, UXT, CUTA, UBE2L3, SNUPN, GFER, RPS2P5, PRMT5, JMJD8, UCHL3, KCTD11, C1orf122, TSTD3P, POP7, TBCB, IFI27L2, FAM110A, TIMM9, CUEDC2, SMIM26, MIPEP,
ETHE1, NUDT1, RPS18P9, EOLA1, CLTA, RP3-461F17.3, PRELID1, MIEN1, RBFA, TMEM128, OST4, SIAH2, HOXB2, CFAP20, MRPS24, ATP5IF1, RPL8, ILK, FDX2, POLDIP2, RAMAC, AP2S1, SURF2, MPDU1, ORAI3,
ZNF205, MPG, PPP1R35, KIF9, SSNA1, C10orf143, RPL35, MGAT2, JTB, ZNF174, DAD1, AC245100.1, CHCHD2, REXO4, C6orf47, PSMD7, RCN1, RPS5, TMEM258, RPS28, GABARAP, GEMIN7, STOML2, RPSA2, RPL29,
CERS2, FKBP4, HINT1, SRSF9, EIF2B2, CHCHD1, PHPT1, VKORC1, SEC13, FBXL19, HDAC3, RPL26L1, MAD2L2, SNU13, RP11-108M9.5, CARHSP1, CCDC86, MYDGF, TGFBR3L, NDUFV2P1, LSM2, MRPL9, RCC1, RPS17, ATP5MC1,
EIF3I, NAA38, FAM86HP, CDK4, FAM86C1P, MCTS1, NDUFV2, MRPL14, PDCD5, ROMO1, HRAS, BOLA2B, TMEM208, CENPBD1P, KIAA1191, SNRPF, EEF1B2, RAB40B, MRPL33, DNASE1L2, NDUFA11, PGP, COX16, CACFD1, YIF1A,
JAGN1, UFC1, SSR2, TADA3, TMEM98, LAMTOR5, RP11-195F19.5, MRPS9, NEDD8, NDUFAF2, PRR34, ERGIC3, FAM187A, GCSHP5, DRAP1, ALKBH6, MRPL43, RAMACL, RAET1G, SHISA5, PDCD6, SDF2, PHKG2, IFT43, JOSD2,
C15orf61, RPLP1, NTMT1, POLR2F, HSBP1, RPS15, SORD, EDF1, SDHAF1, EMC6, SPCS1, RNF26, SAP30, TMEM147, COX8A, FSIP1, AC027612.6, NAA10, SLC50A1, FUOM, RPL10A, RP11-81A22.5, PRR13, SEC61G, DPY30,
BEX3, UQCC4, NME1-NME2, ZNF581, RAB1B, SUMO3, UQCC2, DOHH, SPNS1, MORN2, TRMT112, RPL18A, C14orf119, SF3B5, CNPY2, DHRS4, PPP4C, SF3B6, RP13-512J5.1, PFDN2, TXN, LMAN2, PRDX5, C16orf46, PTRHD1
